Organism: Gallus gallus
Source: Gene Ontology annotations
Aspect: biological process
Evidence codes: IBA biological aspect of ancestor; IEA electronic annotation

Genes annotated directly (3):
- ADAM19 (ADAM metallopeptidase domain 19): involved in, IEA
- DENND6A (DENN domain containing 6A): involved in, IBA; IEA
- PTPRU (protein tyrosine phosphatase, receptor type U): involved in, IEA

GO term: positive regulation of cell-cell adhesion mediated by cadherin
Any process that activates or increases the frequency, rate or extent of cell-cell adhesion mediated by cadherin.
Identifier: GO:2000049
Parent terms: is a positive regulation of cell-cell adhesion; is a regulation of cell-cell adhesion mediated by cadherin
Regulates: positively regulates cell-cell adhesion mediated by cadherin
